GO term: regulation of DNA-templated transcription elongation
Species: Candida albicans SC5314
Database: Gene Ontology annotations
Description: Any process that modulates the frequency, rate or extent of transcription elongation, the extension of an RNA molecule after transcription initiation and promoter clearance by the addition of ribonucleotides catalyzed by a DNA-dependent RNA polymerase.
Identifier: GO:0032784
Synonyms: regulation of DNA-dependent transcription, elongation; regulation of DNA-templated transcription, elongation; regulation of transcription elongation, DNA-dependent
Parent terms: is a regulation of DNA-templated transcription
Regulates: regulates DNA-templated transcription elongation
Child terms with annotated genes: positive regulation of DNA-templated transcription, elongation (8); regulation of transcription elongation by RNA polymerase II (5)
Aspect: biological process
Evidence codes: IBA biological aspect of ancestor; IEA electronic annotation; IGI genetic interaction

Genes annotated directly (2):
- SPT5 (transcription elongation factor): acts upstream of or within, IEA
- CDC68 (chromatin-remodeling protein): acts upstream of or within, IGI with SGD:S000003175 PMID:12420162 | involved in, IBA

Further genes annotated to more specific terms (8):
- TFG1 (transcription factor IIF subunit)
- CAALFM_C302260CA (cyclin-dependent serine/threonine protein kinase)
- ESS1 (peptidylprolyl isomerase)
- CAALFM_C210700CA (uncharacterized protein)
- CAALFM_C700070CA (uncharacterized protein)
- CDC73 (Cdc73p)
- CAALFM_C104090CA (uncharacterized protein)
- BUR2 (Bur2p)
